Gene set: Somatostatinoma
Species: Homo sapiens
Database: Harmonizome dataset DISEASES Text-mining Gene-Disease Association Evidence Scores 2025
Set type: disease
Association: gene-disease associations from automated text-mining of biomedical literature
Measurement: association by text-mining

Genes (118):
SST MEN1 PPY GAST VIP CHGA NF1 EPAS1 GCG SCT SSTR2 GHRH SYP POMC ENO2 INS NTS SSTR5 EGLN1 PTHLH TMEM127 DAXX SDHD EPO ATP4A
ATP12A SSTR1 VHL ATRX SDHB SDHAF2 SSTR4 MTOR EGLN2 PTH MDH2 PNMT RET SSTR3 MLN CDKN1B EIF5B SDHA CCK HIF3A MAX TSC2 GHRL PRL HRH2
IGF2 HIF1A CSDE1 CCDC116 HRAS KIF1B FH SDHC MAML3 ISL1 MUTYH ELOB SSR2 CDX2 MXD1 KIT TP53 MGMT ELOC CEACAM5 PIK3CA CORT EPOR FOXN3 CDKN2C
JUND TSC1 IGF1 ARNT BPGM RASA1 KRAS EGLN3 REN GNAS AKT1 CUL2 LRRC63 PIK3CB PIK3CG PIK3CD GRP ATP6V0E1 DEPDC5 CRH IFNA2 NKX6-1 INSM1 NEUROD1 SLC25A11
TAC1 KLLN IFNA16 IFNA10 IFNA14 IFNA7 IFNA8 IFNA21 TCHP IFNA17 IFNA6 IFNA5 IFNA13 IFNA4 TKFC IFNA1 NEUROG3 PHLDA3
